Organism: Schizosaccharomyces pombe
Source: PomBase single-locus phenotype annotations

Genes whose perturbation gives this phenotype (2):
- cdr1 (serine/threonine protein kinase (NIM1 family) Cdr1/Nim1): cdr1(460-500) (partial_amino_acid_deletion, Not assayed or wild type, microscopy) PMID:28924043; cdr1(460-593) (partial_amino_acid_deletion, Not assayed or wild type, microscopy) PMID:28924043
- sds23 (protein sds23): sds23delta (deletion, microscopy) PMID:31553675

Phenotype: normal protein localization to Cdr2 medial cortical node complex
A cell phenotype observed in the vegetative growth phase of the life cycle in which the localization of a protein to the Cdr2 medial cortical node complex is normal (i.e. indistinguishable from wild type).
Identifier: FYPO:0006722
Synonyms: normal protein localisation to Cdr2 medial cortical node complex; normal protein localization to Cdr2 medial cortical node complex during vegetative growth
Parent terms: is a normal protein localization during vegetative growth
